BL1826 (TAOK3)
Homo sapiens, Harmonizome dataset NURSA Protein Complexes

Set type: protein complex
Association: protein-protein complex associations by identification of protein in complex recovered using IP-MS
Measurement: protein complex by immuno-precipitation followed by mass spectrometry

Genes (330):
ABTB2 ACTB ACTC1 ACTL6A AHCTF1 AHNAK AKAP8 AKAP8L ANLN ANXA2 APLP2 ARHGEF2 ARID2 ARMC8 ASH2L ATG14 BAG3 BCAR3 BCLAF3 BECN1 BLM BRIX1 C4B CARD14 CCAR2
CCDC88A CCNT1 CCT5 CCT6A CCT7 CCT8 CDC42BPB CDC5L CDYL CEP152 CEP170 CHD8 CKAP5 CLIP1 CLPX CLTC CLTCL1 CNTNAP4 COIL CORO7 CSTF3 CUX1 CYP24A1 DCAF1 DCD
DDB1 DDX17 DDX21 DDX3X DDX46 DDX5 DDX50 DDX52 DHX15 DHX9 DIDO1 DMAP1 DSP EBNA1BP2 EDC4 EEA1 EEF1A1 EEF1A2 EHMT1 EHMT2 EIF2S1 EIF4A3 EMB EPB41 EPPK1
EPRS1 ERC2 ESF1 EVI5 EWSR1 EXOSC10 EXOSC7 EXOSC8 FAM161A FASN FKBP15 FLNA FN1 FUBP1 G3BP1 GAK GAPDH GATAD2A GATAD2B GCN1 GIGYF2 GNL3L GRAMD2A GRIPAP1 GTF2I
GTF3C3 HCFC1 HDAC1 HDAC2 HEATR1 HEXIM1 HIP1R HNRNPA2B1 HNRNPC HNRNPD HNRNPK HNRNPM HNRNPU HRNR HSP90AA1 HSP90AB1 HSP90B1 HSPA1B HSPA1L HSPA5 HSPA6 HSPA8 HSPA9 HSPB1 HSPD1
INTS1 INTS11 INTS2 INTS3 INTS6 KARS1 KHDRBS1 KIF23 KIF3B KIF5B KLC2 KPNA5 KPNB1 LARS1 LIMA1 LIN54 LMNA LMNB1 LPIN1 LPIN2 LPIN3 MAD1L1 MAGED2 MAP4 MAP7D3
MATR3 MED15 MEN1 MIER1 MKI67 MYH11 MYH9 MYO5A MYPN NACA NAT10 NCOA2 NCOA6 NCOR1 NDRG1 NELFA NELFB NELFCD NFKB2 NOL11 NOLC1 NONO NOP56 NOP58 NPM1
NR3C1 NRBF2 NUCB1 NUCLEOLIN NUMA1 NUP133 OSBPL3 PABPC1 PAICS PARP1 PAXIP1 PBRM1 PCBP1 PCBP2 PCM1 PDCD11 PDZD8 PHF3 PIK3C3 PIK3R4 PKM PKP3 PLOD1 PLOD2 PLOD3
POLDIP3 POLR1A POLR1B POLR1G POLR2B PPP1CB PPP1CC PPP1R10 PPP2R1A PPP2R1B PPP2R2D PRDX1 PRPF4 PSMD3 PUF60 PYHIN1 QSER1 RACGAP1 RANBP9 RARS1 RBBP5 RBM10 RBM14 RBM15 RBM39
RBMXL1 RCOR1 RELB RFC2 RFC4 RIF1 RPL13 RPL13A RPL19 RPL3 RPL4 RPL6 RPL7 RPL7A RPLP0 RPS27A RPS3 RPS3A RPS4Y1 RPS6 RPS8 S100A9 SAFB SAMHD1 SCAF8
SEPTIN9 SF3A1 SF3B1 SF3B2 SF3B3 SFPQ SMARCA4 SMARCA5 SMARCB1 SMARCC2 SMC1A SMC3 SMC4 SNW1 SNX1 SPTAN1 SYNE2 TACC2 TAF6 TAOK1 TAOK2 TAOK3 TAPBP TARDBP TBL3
TCF12 TCF3 TCOF1 TERF2 TFG TJP1 TJP2 TKT TLN1 TOP1 TOP2A TOP2B TOX3 TOX4 TPR TRIM21 TRIM29 TRIP13 TRMT1L TRRAP TUBA1B TUBA3E TUBB TUBB4B U2AF1
UBAP2 UBAP2L UBR5 USP7 UTP15 UTP4 VARS1 VIM WASHC1 WASHC2A WASHC5 WDHD1 WDR26 WDR33 WDR36 WDR75 WDR82 WDR91 WIZ WTAP XRCC6 ZBED1 ZBTB1 ZFP91 ZMYND8
ZNF148 ZNF318 ZNF638 ZNF644 ZYX
